microRNA set: negative regulation of cell migration (GO:0030336)
Species: Mus musculus
Database: miEAA, GO Annotations indirect mature

microRNAs (254):
mmu-let-7b-5p, mmu-miR-101b-3p, mmu-miR-103-3p, mmu-miR-105, mmu-miR-106a-5p, mmu-miR-10a-5p, mmu-miR-10b-5p, mmu-miR-1187, mmu-miR-1194, mmu-miR-1195, mmu-miR-1199-5p, mmu-miR-124-3p, mmu-miR-124-5p, mmu-miR-125a-5p, mmu-miR-125b-1-3p, mmu-miR-125b-2-3p, mmu-miR-125b-5p, mmu-miR-126a-5p, mmu-miR-128-3p, mmu-miR-129-1-3p, mmu-miR-129-2-3p, mmu-miR-129-5p, mmu-miR-1306-3p, mmu-miR-133a-3p, mmu-miR-136-5p,
mmu-miR-137-3p, mmu-miR-139-5p, mmu-miR-140-5p, mmu-miR-141-3p, mmu-miR-142a-5p, mmu-miR-143-3p, mmu-miR-144-3p, mmu-miR-145a-5p, mmu-miR-145b, mmu-miR-148a-3p, mmu-miR-148b-3p, mmu-miR-149-5p, mmu-miR-150-5p, mmu-miR-152-3p, mmu-miR-154-5p, mmu-miR-155-3p, mmu-miR-155-5p, mmu-miR-15a-5p, mmu-miR-16-5p, mmu-miR-17-5p, mmu-miR-181a-5p, mmu-miR-185-5p, mmu-miR-1894-3p, mmu-miR-1894-5p, mmu-miR-1896,
mmu-miR-18a-5p, mmu-miR-1904, mmu-miR-190a-5p, mmu-miR-1912-3p, mmu-miR-1927, mmu-miR-1930-5p, mmu-miR-1943-5p, mmu-miR-1954, mmu-miR-195a-5p, mmu-miR-1968-5p, mmu-miR-1970, mmu-miR-1971, mmu-miR-1981-5p, mmu-miR-199a-5p, mmu-miR-199b-3p, mmu-miR-19a-3p, mmu-miR-19b-3p, mmu-miR-1a-3p, mmu-miR-1b-5p, mmu-miR-200b-3p, mmu-miR-200c-3p, mmu-miR-204-5p, mmu-miR-205-5p, mmu-miR-20a-5p, mmu-miR-20b-5p,
mmu-miR-210-3p, mmu-miR-214-3p, mmu-miR-216a-5p, mmu-miR-217-5p, mmu-miR-21a-5p, mmu-miR-223-3p, mmu-miR-224-5p, mmu-miR-23a-5p, mmu-miR-24-3p, mmu-miR-26a-5p, mmu-miR-26b-5p, mmu-miR-27a-3p, mmu-miR-27b-3p, mmu-miR-290a-3p, mmu-miR-290a-5p, mmu-miR-291a-3p, mmu-miR-292a-5p, mmu-miR-294-3p, mmu-miR-295-3p, mmu-miR-297a-5p, mmu-miR-297b-3p, mmu-miR-297b-5p, mmu-miR-297c-5p, mmu-miR-298-5p, mmu-miR-29a-3p,
mmu-miR-301a-3p, mmu-miR-301b-3p, mmu-miR-302a-3p, mmu-miR-302b-3p, mmu-miR-302d-3p, mmu-miR-3064-5p, mmu-miR-3065-5p, mmu-miR-3074-2-3p, mmu-miR-3076-5p, mmu-miR-3082-5p, mmu-miR-3083-5p, mmu-miR-3085-3p, mmu-miR-3089-5p, mmu-miR-3095-5p, mmu-miR-3098-3p, mmu-miR-30a-5p, mmu-miR-30b-5p, mmu-miR-30c-5p, mmu-miR-30d-5p, mmu-miR-30e-5p, mmu-miR-31-5p, mmu-miR-3102-3p, mmu-miR-3102-5p, mmu-miR-3105-3p, mmu-miR-3108-5p,
mmu-miR-3110-5p, mmu-miR-320-3p, mmu-miR-324-3p, mmu-miR-326-3p, mmu-miR-329-3p, mmu-miR-33-5p, mmu-miR-330-5p, mmu-miR-335-3p, mmu-miR-339-5p, mmu-miR-340-5p, mmu-miR-344d-3p, mmu-miR-344e-3p, mmu-miR-344f-5p, mmu-miR-3470a, mmu-miR-3470b, mmu-miR-3473a, mmu-miR-3473b, mmu-miR-3473c, mmu-miR-3473d, mmu-miR-34a-5p, mmu-miR-34b-3p, mmu-miR-34b-5p, mmu-miR-34c-5p, mmu-miR-350-3p, mmu-miR-351-5p,
mmu-miR-3572-3p, mmu-miR-362-3p, mmu-miR-362-5p, mmu-miR-365-3p, mmu-miR-369-3p, mmu-miR-374b-5p, mmu-miR-377-3p, mmu-miR-384-5p, mmu-miR-3967, mmu-miR-3970, mmu-miR-3971, mmu-miR-410-3p, mmu-miR-425-5p, mmu-miR-429-3p, mmu-miR-434-3p, mmu-miR-449a-5p, mmu-miR-451a, mmu-miR-463-3p, mmu-miR-466a-3p, mmu-miR-466a-5p, mmu-miR-466b-3p, mmu-miR-466c-3p, mmu-miR-466d-3p, mmu-miR-466d-5p, mmu-miR-466e-3p,
mmu-miR-466e-5p, mmu-miR-466f-3p, mmu-miR-466f-5p, mmu-miR-466h-3p, mmu-miR-466h-5p, mmu-miR-466i-3p, mmu-miR-466i-5p, mmu-miR-466j, mmu-miR-466k, mmu-miR-466l-3p, mmu-miR-466l-5p, mmu-miR-466m-3p, mmu-miR-466m-5p, mmu-miR-466n-3p, mmu-miR-466o-3p, mmu-miR-466p-3p, mmu-miR-466p-5p, mmu-miR-466q, mmu-miR-467f, mmu-miR-467g, mmu-miR-484, mmu-miR-486a-5p, mmu-miR-493-3p, mmu-miR-494-3p, mmu-miR-497a-5p,
mmu-miR-499-5p, mmu-miR-500-3p, mmu-miR-501-3p, mmu-miR-503-5p, mmu-miR-5101, mmu-miR-5110, mmu-miR-5121, mmu-miR-5125, mmu-miR-5127, mmu-miR-5128, mmu-miR-5135, mmu-miR-532-3p, mmu-miR-541-5p, mmu-miR-543-3p, mmu-miR-568, mmu-miR-599, mmu-miR-664-3p, mmu-miR-665-3p, mmu-miR-669a-3-3p, mmu-miR-669a-3p, mmu-miR-669b-5p, mmu-miR-669f-3p, mmu-miR-669h-3p, mmu-miR-669k-3p, mmu-miR-669m-3p,
mmu-miR-669m-5p, mmu-miR-669o-3p, mmu-miR-670-5p, mmu-miR-672-5p, mmu-miR-673-5p, mmu-miR-674-5p, mmu-miR-677-5p, mmu-miR-680, mmu-miR-686, mmu-miR-687, mmu-miR-692, mmu-miR-693-3p, mmu-miR-694, mmu-miR-696, mmu-miR-706, mmu-miR-709, mmu-miR-741-3p, mmu-miR-742-3p, mmu-miR-743a-3p, mmu-miR-743b-3p, mmu-miR-758-3p, mmu-miR-760-5p, mmu-miR-7a-5p, mmu-miR-7b-5p, mmu-miR-872-5p,
mmu-miR-875-3p, mmu-miR-876-5p, mmu-miR-882, mmu-miR-9-5p
